Organism: Homo sapiens
Source: Harmonizome dataset GO Biological Process Annotations 2015
Set type: biological process

Genes (2):
SULF1, SULF2

Gene list: esophagus smooth muscle contraction
A process in which force is generated within smooth muscle tissue, resulting in a change in muscle geometry. This process occurs in the esophagus. Force generation involves a chemo-mechanical energy conversion step that is carried out by the actin/myosin complex activity, which generates force through ATP hydrolysis. The esophagus is the muscular membranous segment between the pharynx and the stomach in the upper gastrointestinal tract. (Gene Ontology, GO_0014846)
Link: http://amigo.geneontology.org/amigo/term/GO:0014846
